PHF5A
Homo sapiens, Harmonizome dataset Pathway Commons Protein-Protein Interactions

PHD finger protein 5A. This gene encodes a subunit of the splicing factor 3b protein complex. Splicing factor 3b, together with splicing factor 3a and a 12S RNA unit, forms the U2 small nuclear ribonucleoproteins complex (U2 snRNP). The splicing factor 3b/3a complex binds pre-mRNA upstream of the intron's branch site in a sequence-independent manner and may anchor the U2 snRNP to the pre-mRNA. The protein encoded by this gene contains a PHD-finger-like domain that is flanked by highly basic N- and C-termini. This protein belongs to the PHD-finger superfamily and may act as a chromatin-associated protein. This gene has several pseudogenes on different chromosomes. [provided by RefSeq, Jul 2008] (NCBI Entrez Gene Database, 84844)

Link: http://www.ncbi.nlm.nih.gov/gene/84844
Set type: interacting protein
Association: protein-protein associations from low-throughput or high-throughput protein-protein interaction data
Measurement: association by data aggregation

Genes (924):
PSMD12, ASNS, MCM6, RPL35A, U2SURP, ENO1, ADAMTSL4, EFTUD2, RPS24, TENT4A, CHD4, AKR7A2, CDK17, PABPN1, RBM34, NACA, KRT10, KRT16, S100A7, XIRP1, ERI2, CAMSAP3, CNBP, EIF3I, RAN,
CCT4, EIF3M, PCMT1, VDAC2, MRPS28, SLC25A5, NOP16, HP1BP3, TRIM21, PRKDC, SNRPD3, NUP155, UBAP2L, CAPRIN1, MCM3, IGF2BP1, RAC1, GTF2I, HNRNPDL, HNRNPA3, PYCR3, TCF20, EPS15, PDCD6IP, ATP5F1B,
CAD, PPIL1, NDUFA2, DHX36, DDX54, RPS13, MACROH2A1, KRT19, SF3A2, EIF4G1, SLIRP, MICU1, ACP1, BRIX1, HBZ, CCT6A, DIAPH3, SOX15, ACOT9, S100A10, MRPL19, UTP3, APC, USP7, RPL10,
RPL36, NAA38, AIMP1, POP1, NRG1, IARS1, GSTK1, RPA1, CACYBP, RPS3, SRPK3, HNRNPUL2, ARPC4, DAZAP1, PRPF3, BLVRB, MYBBP1A, NUCLEOLIN, FAM120A, HACD3, HNRNPH2, RPL6, PTBP1, IMPDH2, SNRPN,
MAP4, EIF3G, MOGS, TOX4, LRPPRC, PSME3, MRPS16, PRPF4, TAF15, ZDHHC17, HBE1, VAPA, KRT1, CHTOP, HNRNPF, VPS33B, RPS20, ITSN2, LONP1, RUVBL2, CHCHD3, FXR1, STIP1, IQCB1, RPL29,
HSPA9, PAFAH1B3, FUBP3, PSMD2, HNRNPA0, GNAI3, RPL22, MYL6, TNPO1, FUS, HSD17B4, VDAC1, PRMT1, EIF2S1, PPT1, PHGDH, PFDN2, CPSF1, DDX21, AKAP1, CELF1, YTHDF2, LARS1, RRP36, RPS26,
NTPCR, UFL1, XPO5, NUP210, CTSH, FUBP1, FOXB1, ILF3, ANXA1, RPL3, EXOSC6, LYPLA1, TIAL1, KPNA2, KRT6A, PCBP2, YBX1, SEC31A, MSN, DNAJC8, UBE2NL, ITGA5, SRSF7, EIF4A1, TMEM109,
ATP5F1D, UTP18, DYNLL2, ERLIN1, LAGE3, RPS25, CAVIN3, RPS4X, NARF, INPPL1, PMVK, CFL1, TOP1, PKM, P3H1, ALYREF, GCN1, DDX3X, TMPO, TCERG1, ILF2, THRAP3, AARS1, FAR1, NONO,
SEPTIN7, RPS18, RPL19, DDX5, SNRPC, SNRNP70, DYNC1H1, CAPZB, NOLC1, G3BP1, MARS1, SF3B5, TFAM, EXOSC5, PRDX3, POLR2I, CLIC1, ABCE1, TTLL12, VAMP8, PCM1, SNRPA, MCM2, CRKL, PLK1,
EBNA1BP2, TOP2A, CPSF2, BMI1, CSNK1E, SNRPB2, KLHL40, MAP2, GTF3C1, MYO18A, SLC25A3, HMGA1, SMARCA4, TRAP1, IQGAP3, SRP9, RBMX, EIF2S3, MRPS34, EEF2, RPL13A, COASY, NOL8, GEMIN4, CAMSAP2,
RSL1D1, H1-4, LARP1, CHERP, CPSF7, SNRPG, YWHAB, UCK2, MRPS18B, ATP5PB, PTPN23, PIMREG, SCN3A, SRP14, PKP3, DDX42, MRPS31, DPY30, HNRNPAB, IGHG1, DBN1, ESF1, POLR1G, RPL28, STMN1,
SRRM1, CDC42, SNRNP48, RALY, MCM5, NUP214, RPL32, GNL3, CORO1C, CSNK1A1, RBBP4, EWSR1, PIK3R2, LARP4, ZFP91, CBX3, FASTKD2, PTGES3, CCNT1, POLR2A, RPL8, NOP9, PRPF31, TOMM34, RBM25,
GLRX3, WDR77, DDRGK1, MARK2, CROCC, HNRNPK, SYK, GRWD1, ENKD1, PHB2, FERMT3, NPM1, SMCHD1, CSDE1, G3BP2, KRT18, SAR1B, RBM14, PUS1, CAPNS1, RRP12, RPS2, UPF1, SRM, STOM,
GALK1, SUGP2, MTFMT, UBA52, C1QBP, PTBP3, XPC, GNB1L, RPS11, MAPK1, DHX30, HNRNPR, CTNNB1, FLII, PRDX6, CTNNA1, CHMP4B, MCM7, DDX1, HNRNPH3, PSMB2, VCL, HERC1, PPP1CB, ACTC1,
EPRS1, SRSF9, AFDN, PLRG1, DNMT1, VARS1, EIF4E, RPL13, SERBP1, BUB3, HTATSF1, DNM2, EMD, ACTR3, NOP14, YWHAE, GIPC1, DDX39B, RPL24, EEF1B2, HSPA1B, RPS28, SNX3, RPS16, ATXN2L,
RPL18, PRP4K, PSMD3, PUF60, MTREX, EIF3C, HBA2, SKIC8, DIAPH1, MTHFD1, RPS17, NOP2, UBR4, TUBB6, PTPN11, FYTTD1, PSMA3, NOP53, RBM42, HSP90AB1, PFKP, PCMTD2, HIP1, UBC, TBC1D15,
RPL38, NAT10, MYH10, CAPN1, HMMR, HIRA, CCDC97, SF3B3, GSTP1, CBL, RB1CC1, ANKRD17, OGT, SNRPD2, DDX46, RPSA, CSTF3, EIF4A3, FTSJ3, QKI, UNC45A, TEX15, EPS15L1, RBM17, VASP,
POLD1, DIMT1, APOE, FARSB, MYH2, PDHA1, DHX8, AIFM1, LMNB1, RAB35, SCRIB, S100A8, ACAT1, PSMA6, ASPH, SACS, SNRPF, RACK1, HNRNPH1, PDCD11, FLOT1, POLR1A, POLR2E, YWHAZ, DDX23,
FASN, NOC3L, RPS12, SETX, SACK1H, PDCD10, H2BC13, CHLSN, CCT2, SNU13, LDHA, SEC24C, NSUN2, FSCN1, PSMA1, PPIA, RPL35, PRMT5, HK2, ZFR, SF3A1, RPL18A, RCC2, YWHAH, EZH2,
HSPE1, PHB1, SNRPA1, IFI16, HSP90AA1, CSE1L, PRRC2C, LMNA, EPN1, PSMC5, PPIH, KRT2, SF3B1, AP2M1, RRS1, VCAM1, NQO1, MACROD1, ACO2, XPO1, SRSF3, HNRNPM, MRPL48, MRPS9, STON2,
SRSF6, GANAB, IPO7, ANKHD1, APRT, NUP205, RBM26, SRSF10, U2AF1, TTC33, DDX17, PSMB1, RTRAF, PSMD11, SPTBN1, SART1, MEMO1, SF1, HNRNPC, CYCS, DARS1, GPATCH11, RPL30, GSK3B, MYL4,
NOP56, CDC5L, EIF4H, SART3, RCC1, SRRM2, CCT7, GRIA4, TFRC, TRMT112, TIA1, PCBP1, KHSRP, PARP1, FLNA, SND1, ZNF326, RPL27A, MRPL12, RPL23A, CLTA, EEF1G, VIPAS39, RPLP1, ZC3H4,
ZYX, CCT3, TARS1, RPL12, CDK1, TFB2M, RBM4, PRPF6, RPL7A, MRPS23, TMTC2, GEMIN5, SMARCA5, TRMT6, RAVER1, UTP14A, MRPS15, LRRC59, SF3A3, LUC7L, PTCD3, H4C6, RPS23, HNRNPA1, TRMT61A,
CTSD, USP10, H1-5, EIF3B, HBG2, EEF1E1, IMP3, DHX16, RAC2, SON, EIF3D, GART, CDK2AP1, EEF1D, PICALM, ETF1, CPT1A, RBM3, ARPC3, SLC1A3, ACTR2, PES1, MRPL9, DHX9, GRB2,
BCAS2, RPL15, XRCC6, ZC3H15, RANBP1, IGF2R, PSMA7, RPL17, RRP1B, AGFG1, RBM39, SCAP, PTRH2, SGPL1, ARHGEF17, GAPDH, MACF1, SYNCRIP, TAGLN2, CLTC, RPN1, CDC14A, RBMS1, CCDC77, STRAP,
RPLP2, UBE2M, RPL23, BOLA2, CHMP2A, FGFBP1, MBNL1, TARDBP, CSNK2B, RPL31, PFN1, PUM1, CSNK1D, SRSF2, DDX27, ATP5ME, MRPS35, CCT5, TSR1, NDUFS1, EIF4B, KARS1, HSPB1, YBX3, SUMO2,
ZMAT5, IGF2BP3, THBS1, ZC3H11A, SRPRB, TTC9C, SLTM, CPSF6, VTA1, VCP, RPS27, RAP2B, CD2AP, RPLP0, ARL2, XRN2, MRTO4, RAB10, ESD, CAVIN1, EXOSC4, RPL21, CHCHD1, ESYT1, MRPS14,
PRKRA, RPS3A, AGO1, GOLGA7, SARS1, NELFE, TECR, HMGB2, HLTF, PRPF19, KRR1, MIF, FRG1, VIM, PPP1R10, ITGA4, PSMD9, NUDC, PSMA5, FLNC, YWHAG, MSH6, HNRNPD, DKC1, H1-10,
LGALS1, DDX47, CCDC137, CCAR1, HNRNPA2B1, HSD17B10, RPS29, RPL26, PGAM5, LSM3, ACTN4, ELAVL1, STAU1, EMG1, EIF4G2, HIP1R, PPP1CC, NCAPD3, MRPS2, NUDT21, RPL10A, KIDINS220, PPA1, DDX18, RPL4,
BYSL, BBS9, YES1, ZC3HAV1, MDN1, HDLBP, NOA1, EEF1A1, HADHA, RTCB, PSMB6, SRSF4, SDCBP, GP1BB, AP2B1, SNRPB, SNRPD1, MAGOH, SFPQ, RPL26L1, BANF1, SLC3A2, PAICS, MRPS7, TXN,
RPS15, DDX6, SRPRA, HSPD1, ATP5PO, TRIM33, NOP10, SUPT16H, MYH9, AXIN1, TMEM33, NAPA, DECR1, PSMA4, ALDH18A1, TLN1, EXOSC1, ME2, DDOST, TCP1, ANXA2, PPP2R1A, CCDC86, PABPC1, CKAP4,
RNPC3, LDHB, CNOT1, RARS1, ATAD3A, H1-1, RAP1B, RPS8, HSPA5, IST1, CCT8, AP2S1, MRPS5, RTCA, LLPH, NUP93, KHDRBS1, MRM1, HNRNPU, EIF3A, RPL11, MRPS27, SLC2A1, IQGAP1, POLR1C,
POLR2B, EIF3H, RPS5, ATP5F1C, PRDX2, SF3B4, SNRNP200, HADHB, PPP1CA, AIMP2, DDX56, SACK1D, NDUFS3, AKAP8, CIRBP, AP2A1, RAB5C, RPS9, ITGB1, MATR3, TJP1, HBG1, CRTAP, PRPF8, WDR36,
PSMD13, HNRNPL, USP39, MTDH, EIF3E, ARF5, H3-4, EIF3K, KIF2C, PDCD7, CDC42EP1, RPL27, IMMT, SNRPE, RPS21, FAM110B, HSPA8, POLR2C, TRIM28, PLEC, DDX50, PABPC4, KRT8, MDH2, RPL14,
PYCR1, RPS19, FKBP4, IPO5, GAR1, PPID, SDHB, SF3B2, U2AF2, MRPS22, HNRNPUL1, TUBB4B, SDHA, CELF2, ADGRV1, NUP188, PNP, TUBA4A, PSMC6, ARHGEF2, RPS10, DRG1, RFC4, KCTD12, HNF4A,
XRCC5, DHX15, RRP15, SRSF1, DAP3, YARS1, DNAJC7, PI4KA, BACH1, STAT5B, ZCCHC3, RPL7, OTUD4, SUZ12, CLASP2, FBXL13, LRRFIP2, IGF2BP2, EIF3L, EDC4, SSRP1, GMPS, ATP5PD, NAA15, AK2,
HMGB1, FBL, QARS, SMNDC1, KPNB1, ATP5F1A, PNPLA6, LYAR, TUBB, RPS14, AGBL1, SEC61B, UBL5, RNF2, EIF3F, RPS15A, RPS7, RPS6, ACSM3, RPL5, HEATR1, GTF2B, PIN1, PTBP2
